Organism: Homo sapiens
Source: miEAA, NPInter mature

microRNAs (2):
hsa-miR-136-3p, hsa-miR-212-5p

microRNA set: NONHSAG051253
